Organism: Homo sapiens
Source: miEAA, miRTarBase mature

microRNAs (1):
- hsa-miR-183-5p

microRNA set: COMMD8
